Therapeutic Target Database, literature-reported target

Drugs by highest clinical status
Investigative: OICR-9429 (antagonist)

Function: May position the N-terminus of histone H3 for efficient trimethylation at 'Lys-4'. As part of the MLL1/MLL complex it is involved in methylation and dimethylation at 'Lys-4' of histone H3. H3 'Lys-4' methylation represents a specific tag for epigenetic transcriptional activation. As part of the NSL complex it may be involved in acetylation of nucleosomal histone H4 on several lysine residues. May regulate osteoblasts differentiation. Contributes to histone modification.
Synonyms: BMP2-induced 3-kb gene protein; BIG3
Gene: WDR5
Target: WD repeat-containing protein 5 (WDR5)
